HNRNPM
Homo sapiens, Harmonizome dataset Pathway Commons Protein-Protein Interactions

heterogeneous nuclear ribonucleoprotein M. This gene belongs to the subfamily of ubiquitously expressed heterogeneous nuclear ribonucleoproteins (hnRNPs). The hnRNPs are RNA binding proteins and they complex with heterogeneous nuclear RNA (hnRNA). These proteins are associated with pre-mRNAs in the nucleus and appear to influence pre-mRNA processing and other aspects of mRNA metabolism and transport. While all of the hnRNPs are present in the nucleus, some seem to shuttle between the nucleus and the cytoplasm. The hnRNP proteins have distinct nucleic acid binding properties. The protein encoded by this gene has three repeats of quasi-RRM domains that bind to RNAs. This protein also constitutes a monomer of the N-acetylglucosamine-specific receptor which is postulated to trigger selective recycling of immature GlcNAc-bearing thyroglobulin molecules. Alternative splicing results in multiple transcript variants. [provided by RefSeq, Aug 2011] (NCBI Entrez Gene Database, 4670)

Link: http://www.ncbi.nlm.nih.gov/gene/4670
Set type: interacting protein
Association: protein-protein associations from low-throughput or high-throughput protein-protein interaction data
Measurement: association by data aggregation

Genes (2639):
NUP93, CTCF, PKP1, ATP5MK, ARAF, UBB, CFAP410, SNAPC4, TUBB1, NOC2L, PSMD2, EIF2S3, PPP5C, S100A8, NFX1, GCN1, ZYX, DDX42, SMC4, KCNH2, LIN28B, RFC4, PPP1CB, CWF19L1, SMCHD1,
IGF2BP3, RPS14, STMN1, PAK1, DMAP1, TRAFD1, MICU1, RPL8, GAR1, MED21, ZNF510, ALDOC, GLMN, SRPK1, MCM3, RPS23, WWP1, RRP1, HADHB, NIPBL, INTS1, CHD1L, EIF3G, DYNLL1, GRWD1,
SNUPN, SRPK2, DGKZ, KIF5A, EMG1, CDC40, IDS, GTF3C6, RPS25, RIF1, EEF1D, EPPK1, LGALS3BP, TNS2, SSR4, RPS5, PSMD3, RBM26, IQGAP1, UBTF, ELL2, EZR, OXSR1, RPS4Y2, FN1,
PSMD6, GNB1, ERLIN1, ATP6V1G2, FLII, AHCTF1, CWC15, BRD8, H1-10, RASSF1, CNOT3, NFKBIB, IDH2, MYL6B, NRG1, P3H1, STOM, P4HB, CDIPT, TUBG1, SEC31B, EIF3B, RPS2, PSMD13, RBM45,
MAGOHB, SLC2A1, NSUN2, NUP98, PRMT1, ARHGEF12, YTHDF3, FBL, LANCL1, MGME1, MTAP, TPM4, NELFA, RPL17, PTBP3, IRS4, POLR1E, ENAH, KRT13, HKDC1, DHX16, EIF4A3, STUB1, PSMB1, POLR2J,
PPM1A, CD81, DIDO1, GNAS, USP15, ACTC1, MAPRE1, TM9SF2, NOP56, MED18, VRK1, USP39, TBC1D15, POLE, AP2A2, RPS27L, PRKRA, ATP1A2, RPL37A, ENO2, CORO7, CELF1, MRPL17, PXN, PPP6C,
SNX2, ATIC, ALKBH5, MSH3, SPTLC1, SERPINB12, CDK2AP1, ATP1A1, CSN2, HNRNPUL1, DNM2, POLG2, KRT1, CNBP, MTREX, PPP2R5E, DSG1, UTP3, XRCC1, DHX8, PSIP1, CSDE1, UQCR10, HSPA9, CDSN,
NCOA5, ANKHD1, SMC3, DICER1, UBE2Q1, AP2M1, RAB5C, MYBBP1A, HBG1, SRP14, METTL1, EEF1B2, PYCR2, TIA1, GNA13, KRT19, RAP2B, TRIP13, ANLN, RPL27A, UFL1, TUBA3E, LARP1B, COX4I1, CLIC1,
CHD4, MYH9, MYH14, CAP1, MSH2, CCT5, MAGT1, RBM4B, MAP1A, RGS3, ALDH7A1, RACK1, KIF2C, RCN1, CCT7, RARS2, DHX57, RC3H1, MIDEAS, TTLL12, ANP32A, DNAJA1, PNN, ACTR1A, ATP6V1A,
OLA1, CENPF, PSMC1, PDLIM7, H2AC21, H2AC4, ERAL1, XPO1, HACD3, SF1, PFDN2, MYO1C, PYCR1, U2SURP, SNRNP27, MRPL48, SMN2, IRAK1, PNO1, IPO8, SLC3A2, PFKL, INTS13, HSPA6, PCDHA2,
EIF3A, DNAH2, TCOF1, CUL4B, IGSF8, UBL4A, RCOR1, NR2F6, CCDC9, ARHGAP17, ZC3H13, FAU, CCNB1, RBBP7, RAB1A, FLOT1, LIG3, CBS, LRRC40, DOCK5, RAVER1, ALMS1, PRKCZ, RAF1, ARG1,
CDK9, ARF4, SCYL2, CSTF2, CTNNA1, DGKG, H1-4, RPL28, MCM2, EIF5A2, GTPBP1, DDA1, ERG, NR2C2, VCAM1, BAX, ZNF30, NRDC, GOLGA2, CBX3, RBBP4, ASF1A, NCBP1, SUMO1, WRNIP1,
UBL5, USP24, RAB21, RPL4, RRM1, CALD1, ABCE1, LARP4, TOP2A, TSC22D1, PELP1, ACTB, CLNS1A, EIF3H, SPTBN1, FGFBP1, BLM, ZNF326, DDX52, BYSL, RAP1B, USP11, GP1BB, ATP4A, EFTUD2,
COPS6, RPL23, ARFGEF2, LAGE3, NIBAN2, AKAP8L, EGFR, TOPORS, HNRNPA1, ARF6, MCM5, CCAR1, GNB3, LSM3, H3-3A, RPN1, GLUD1, MPO, PRKAG1, PRDX4, KRT77, SERPINH1, XRCC6, HNRNPA1L2, NDUFA8,
H2BC13, ANXA2, PRKCI, PBXIP1, CLP1, RAB14, CMSS1, LYPLA1, NOP10, HNRNPC, PHKA2, HSP90AA2P, NUDT16L1, SNRPA1, UBE2L3, DHRS7, CEPT1, ATXN2L, TUFM, SNU13, H4C6, PLS3, TBK1, RPS6, BMP2K,
RFC3, CCDC59, WEE1, ANXA4, SUPT4H1, MET, PRPH, CPAP, LSM4, SUMO3, SSR3, GMDS, CAPZA1, DDX28, POLDIP3, ACACA, RPL19, DNAJC13, CRKL, TFAM, GTPBP10, ASF1B, GANAB, CCT2, EIF4G3,
HSPA8, GPI, COPB1, SLC25A22, CPSF4, RPS15A, PRDX3, LARP1, ABHD12, HBE1, FCF1, TOP1, CHTOP, CHD7, MED29, EPRS1, KRT16, SET, SNRNP70, STK10, PI4KA, LDHA, EWSR1, SRSF2, G3BP1,
NUMA1, KIFBP, WDR33, BEND5, TUBB2A, PACS1, RHBDD2, EIF3M, PCBD1, EIF4G2, SACK1H, VTA1, ACLY, RPL30, RECQL5, ANAPC5, LMNB1, FNTA, RPS4X, DDX50, CDKN2AIP, BOLA2, ACTN3, CAMK1D, FAM186B,
GFAP, KIF26A, EXOSC7, DHODH, DDX23, TUBB4A, IGHG2, TSN, SIK2, PFKM, RPL10L, DDX24, DPY30, LTV1, RRBP1, CYB5B, ZFP91, CACYBP, PSMA1, CDK8, UBR4, RANBP6, SPI1, LUC7L2, SNRPE,
PUM3, UQCRC1, MRPL22, AUH, CDC16, VPS33B, F7, CRYBG1, ESD, SEC24A, SNX12, SGPL1, HSPB1, DHX36, EED, MED27, CAPZA2, NAP1L4, ELMO2, USP19, SEC61B, KRT15, DYNC1LI1, CUL9, MRPL19,
PELO, DDX54, PRKDC, HDAC1, MRPS9, DNM1, ATG3, POLR3F, HSPA1L, MOGS, SETX, ILF3, PSMB5, RC3H2, IMPDH2, PSMD1, CTNNB1, GOLGA7, RING1, WDR6, MKI67, KBTBD6, TSLIG3B, CSTB, ORC2,
A1CF, MRPS35, ATAD1, UNC80, STRBP, NOL8, RFX5, KARS1, EPN1, PSMD9, SNRNP200, AIMP1, SLC25A18, CPSF6, SUMO2, NUP88, ACIN1, F8, SAMHD1, TIMM10, CARS1, NUP210, PRH2, DNAJC7, EIF3I,
NME1, STK38, HSP90AB4P, MRPL18, DDX56, LIN7A, HNRNPA3, SDHB, AZGP1, DAD1, MTHFD1, HNRNPH2, PHLDA3, VPS51, SLC25A5, PLS1, RBM12B, FARP1, ITGB2, AHCY, RECQL, ALDH2, TTBK2, LIN7C, RPL10,
COPB2, COPG1, WDR26, UCK2, ANK2, SND1, NUF2, PAK5, RNMT, RBMS1, RPLP1, MRPL40, LEO1, PFN2, C1QBP, TUBA3C, ATAD3C, TBL2, CSTF3, STAU1, PSMB8, NUFIP2, PTPN23, TSLIG3A, AFF4,
ACTG1, SF3A3, RPTN, PYGL, RAB15, HBZ, CHP1, LSM14A, RAB7A, TMX1, GNA12, FASN, SLC25A21, YES1, CNP, UBAP2L, RPA1, PCBP1, HSPA5, MTPN, FHOD1, PDPK1, PRCC, VDAC1, INTS3,
ALYREF, H2AC1, SGK1, CDC23, RPL23A, MLH1, APOBEC3C, CDK1, PRKCA, BAZ1A, DPF2, PRKAA2, DHRS7B, IVNS1ABP, MAP1B, ARNT, CDK2, FAM151B, CDC42, SRPRB, KPNB1, RPL5, EHHADH, PKP3, PYCR3,
FAM162A, OGDHL, BANF1, CDC37, EIF2AK2, PEBP1, NELFE, HNRNPA0, FLNC, PHB1, ANKFY1, NIPSNAP1, TRIM28, THRAP3, HDLBP, NEDD4, CLINT1, KNL1, CALML5, CPA1, PDHB, TEFM, PSME3, TMED7, AURKA,
SLC7A5, ATAD3A, EXOSC8, GSK3A, STK4, HNRNPU, BUB3, USP10, LMO7, AP1B1, SNRNP40, UBE2O, DHX38, LYZ, RPL21, HSP90AA4P, CHD3, SMARCA4, FLNA, PTP4A3, MELK, PPP2CB, KRR1, WWP2, GRB2,
MARCKS, EXOC4, UBA52, ACTBL2, DNMT1, HAT1, HTATSF1, SPR, ALAD, RBM7, SMAD6, YTHDC1, MRTO4, RPL7A, DPYSL2, TNPO3, WASHC5, RPS3A, BCLAF1, WDR36, H1-2, SMARCD1, WDR5, TNK2, KIF21A,
SUB1, KRT17, CAVIN1, AKAP1, POLR2L, CHEK1, BUD23, SSB, PLAA, SMU1, SFXN1, HBA2, IKBIP, NUP188, PRPF8, SNRPC, ATP2B4, ILK, PPHLN1, FYCO1, NUP107, FKBP5, RPL35, DTYMK, KRT85,
PPP2R1A, RBM14, BAG6, RNPS1, ATG16L1, RAC1, WDR48, ACO2, ARF1, ESRP2, TYMS, MYO18A, DOT1L, GUF1, PDIA6, THBS1, CYB5R3, FIP1L1, KLF16, CAPZB, TPX2, IFIH1, HEATR1, CNOT12, HSD17B10,
GSTP1, NOP53, EXOSC3, EXOSC9, DDB2, SLC25A13, WAPL, MAPKAPK2, RELA, MED25, POLR1F, RPS6KA3, ATP5F1A, ZNF512B, GUCY2F, ARID1A, AHNAK, CDK3, SETD2, XRCC4, RARS1, CHERP, LZTR1, SRSF7, HCFC1,
SENP3, IRGQ, SDF2L1, RPL35A, EPS8L2, POF1B, SQOR, XRCC5, GRB7, DNAH1, APEX1, RBM4, IGF2BP1, MICU2, PSMD4, CTSH, LETM2, ITPK1, PPP2CA, SYNGR1, UBA7, PAN2, SCAF11, AZU1, MRPL16,
KDM1A, YWHAB, RRP12, PGGT1B, RPL36, NUDC, GPS2, PSMA6, POLR3B, STAT1, HNRNPCL1, RPS27, LAMB2, TMED1, AKR7A2, LRRC59, LLGL1, MAGEB2, PLOD3, GNB2, SMARCA5, LSM6, SDAD1, NCSTN, EEFSEC,
FANCD2, NAA38, RPS18, ATP5PB, ATP6V1B2, RBM39, MRPS14, CYP4Z2P, ARHGEF11, HUWE1, EXOSC1, RPS8, BMS1, BRD2, CUL3, APBB1IP, ARHGEF1, CNOT8, ESR1, KRT9, HNRNPAB, C1orf35, GGH, NKRF, PYM1,
PGRMC1, MARK3, TOR1AIP1, SUPT5H, USP48, PEG3, TANK, ADAMTSL4, CDC5L, HEBP1, CMYA5, BCL7C, MORF4L1, MRPS16, METTL13, GLRX3, GNAI2, MRPS26, EEF1A2, PCNT, RNF2, ARPC3, TUBGCP3, MYH1, GSPT1,
CKAP4, HSP90B1, CCDC137, ARHGEF7, ALDH9A1, SYNCRIP, SPIN1, XPO7, POLD1, NELFCD, TUBAL3, AAMP, TJP1, ARGLU1, MRGBP, CPNE3, SEPTIN2, SUPV3L1, NUP37, KPNA4, GABARAPL1, PARP4, MRPL11, ROCK1, TF,
IDH1, FANCI, CTSA, MACROD1, POLR3C, SRP68, LMNA, FOXK2, SMYD3, UTP18, AARS1, PKN1, MRPS31, YBEY, COPA, TOMM70, PNP, SEC23A, TOMM34, GVINP1, KRT8, DNAJB11, CTTN, COLGALT1, ATP2A3,
HMGB1, KIF2A, PKM, HMGB3, MED10, DLST, CAPG, TSR1, TMLHE, SRPK3, DIAPH3, LAD1, RPS11, MED12L, PHB2, AIMP2, LBR, MRPL23, PKN2, NUAK1, HM13, MYO6, ALDOA, TRAP1, POLR1G,
STXBP2, ANKRD17, EEF2, NOC4L, APEH, FUS, YTHDF2, CLTA, NMT1, NDUFAF4, ATG7, S100A11, RPL29, CDK11A, ALDH1B1, NTPCR, IKBKE, PSMB2, SKIC8, MED23, HIP1R, AMPD1, TPP1, SDHA, IARS1,
SMURF2, MSH6, MEMO1, CPNE1, EEA1, CKB, NIBAN1, DDX47, PEG10, MAGED1, SLC25A3, CSE1L, VARS1, MRPS27, ARRB2, AGK, CYP2C8, SLC27A2, PSMC6, FUBP3, VPS13D, MYL12B, EEF1G, SLTM, WDR18,
IPO5, VCL, LYPLA2, POLR3A, CWC22, ARR3, RBMX, CCDC85C, LDLRAP1, HSD17B4, CCDC86, DCAF1, GSDME, RBBP5, SRP72, RNH1, SMC1A, MED30, ARHGEF6, KHSRP, FYTTD1, STK33, SRSF1, FDFT1, HEATR3,
MDM2, PUS1, SURF4, ABCD1, DECR2, SRP19, ST13, CIZ1, NDUFS3, ACOT9, TNFRSF10D, CUL5, TANC2, GCDH, RXRB, KRTCAP2, MRPS2, MAP1LC3A, MRPS22, SERPINB3, PSMA2, RPA2, IQSEC1, RFC1, VTN,
MAP4, GPC4, DECR1, ATG4B, SCAP, DNAJB6, IQGAP2, RPS6KA1, STOML2, ZNF207, SFN, RANGAP1, TCEAL1, PRMT5, MAP1LC3B, ARRB1, SRSF4, GPKOW, COL8A1, MAP7, PCMT1, GFPT2, GATAD2A, H1-1, RPSA,
HPRT1, OGDH, RRP15, CORO1C, LRRC47, HAUS7, QKI, CPSF2, QARS, XPO4, NCOR1, EIF3F, VCP, HSP90AA1, H1-5, PARN, KDELR2, RFXANK, FER, SHOC2, H2BC21, PCF11, ATRX, CHI3L1, CNOT10,
FASTKD2, STAB1, SCAF8, CCDC124, MAP3K11, TTC1, POLR1B, RPS19BP1, KANSL3, TUBGCP4, FERMT3, NFKB2, SERPINB13, ITSN2, HK2, RNPEP, OSGEP, SH3BP1, METTL16, CPT1A, THEM6, POFUT2, FAR1, PECR, PIP,
MED8, LRRC15, MBNL1, DROSHA, SV2A, PDIA3, CAND1, AP3B2, RBM34, CHCHD1, NOB1, NUSAP1, YWHAE, RBM27, KIF5B, EIF2AK4, DHCR7, MRPL43, DNAJB5, TGM3, YBX3, RASAL3, SEPTIN9, NAPA, KMT2D,
CCDC88C, RCC2, RALY, NSF, RPUSD3, UBD, NARS2, MAGED2, ELOB, SEC23B, ELF1, MED12, DARS2, SEC24C, SYNJ2BP, DNAJC11, SYMPK, GPC6, GRK2, YEATS4, RPL7L1, KRT27, NFIC, RAE1, LACTB,
APOB, ECH1, ABL2, ALB, CNOT1, RPUSD2, NCOA7, YARS1, RPP38, KRT75, ATP6V1H, UNC45A, NUDT16, DOCK8, CYRIA, POLD3, PPID, FMR1, LONP1, SCAF1, HSPA1B, CYFIP1, SPIN3, EHMT1, IMMT,
WIZ, TARS1, ILKAP, DBN1, TSR2, DDX19A, TUBB8, NIF3L1, S100A9, GSTK1, HSPA4L, DDX3X, GNA14, TIMM9, PLEC, NBR1, ABCF1, ATP5F1C, ACTR3, MLLT11, SLC25A4, PPL, ANXA7, LSM7, RPS10,
PLCD3, UBE2M, ATP5PD, NIP7, DHX30, ZRANB2, CLPX, PRPF6, CDK13, ALG1, STON2, SLC39A7, PARP1, ALDH1L2, KCNAB1, UBE2NL, KRT33B, ARPC5L, HNRNPDL, EXOSC10, ASAH1, KRT2, EIF4A1, ZNF281, COPS5,
PABPC1, SRSF10, CHMP2A, ZC3H15, LGALS1, PAK4, KRT4, DNAJB1, ACOT8, GM2A, APC, MAIP1, SCRIB, SRI, SRSF9, CDK4, RBM22, CSNK1A1L, RTCA, BCL2L2-PABPN1, GNB4, MRPL15, KRT10, CTPS1, RPL11,
PPIE, TUBA4A, CRCP, SLC37A4, PIGK, CHCHD2, PSMA7, SERPINB4, NOM1, DDX18, FARSB, HBS1L, FTSJ3, THOC6, MAPK14, MED15, UTP14A, EMD, CELF2, SERPINB8, EXOC5, PLK1, VPS33A, SLC25A12, ARSB,
SSR1, MRPL12, RRS1, GTF3C3, NELFB, CSNK1A1, MYOCD, SAG, PPP2R2A, PSMC5, CTSD, MIF, TMEM214, CCT4, UCHL5, ZBTB9, CSK, SRRT, SOX15, HS2ST1, RAD18, KCTD12, PRRC2A, RPN2, SFXN3,
H1-3, UBA1, PTCD1, NARS1, DDR1, MAP1S, THUMPD1, GRK3, PEF1, ARHGAP21, ZC3H11A, HNRNPH3, PPIH, RBM19, KYAT3, LLPH, NR2F2, RPL18, NXF1, SSBP1, NDUFS7, DDX20, POLR2A, TAOK1, TRIM29,
RNASE3, NPM1, MLF2, PUS7L, PSMB6, DDOST, SF3B2, SERBP1, PES1, PWP1, SYK, MRE11, TEX10, PARVB, KRT3, PCM1, PCCA, GTF3C1, BAG2, GPRC5A, PPFIA1, UMPS, NOLC1, AFDN, PPT1,
POLRMT, RPL38, UQCRC2, SCAMP3, CNGA3, MRPS7, GAPDH, HIRA, STK24, DLD, HSPH1, SNW1, MAGEE2, CLTB, DRG1, CSNK2A2, ROCK2, PRRC2C, PRDX1, AURKB, CAPNS1, SLX9, H2AX, CDK19, SNRPD2,
TP53, MED19, HNRNPUL2, RPS12, MTFMT, RAB11A, MTHFD1L, AUP1, DDX46, PPP1CA, BZW1, ATP9A, RUVBL2, MRPL37, IST1, GABARAP, MVP, ASPH, CLN6, RAD50, HMGA1, TUBB, TPI1, TRIM41, GNAL,
CHORDC1, RPS29, SMARCC1, KPNA2, ME2, SLIRP, MED9, HLA-B, TRUB1, TOE1, EIF2B3, AICDA, RANBP9, SLC16A1, EPB41L1, ZC3HAV1L, BRD4, SEC22B, TCERG1, PSMC3, TENM3, DPM1, RAB35, UPF1, MLKL,
GLA, RPS4Y1, PARVA, FBXO22, HIP1, XPO5, USP34, BCAS2, MYCBP2, ZC2HC1A, MCM4, SMC2, PRPF39, TFRC, PCYOX1, BLVRB, ATL3, RPL10A, USP9X, LGMN, PRR4, OPLAH, GEMIN4, MNDA, ZBTB7C,
DEPDC7, LIMS1, YWHAG, BSG, RIOK1, DYNC1H1, APOBEC3B, ALKBH7, PRAME, TMOD3, NQO2, COX5A, LDHB, HSPD1, PRKACB, RASSF5, CSNK2A1, RPS6KA2, PPP1R12A, CUL1, SEPTIN7, MAD2L1, MED20, BTAF1, PGD,
TMED10, PDHA1, DDX21, OTULINL, MED13L, FUBP1, POLR1A, TWF1, MAP3K1, KRT18, NIPSNAP2, ZNF787, IGKV1-5, PIN1, MACROH2A1, RPS6KB2, H2AJ, RTCB, CALR, AP3D1, HIC2, PAFAH1B3, ESF1, KTN1, MOB1A,
NUP153, TUBA1B, KRT82, ABCD3, GID8, MAP7D1, LCP1, SRM, NOC3L, EIF4EBP3, S100A16, CAD, C19orf53, RPAP3, KRT24, RPS21, IPO9, TUBB2B, PFKP, ACP1, WDR62, PRKCD, VAT1, MRM1, LRRC8C,
MCCC2, LYST, RPS6KA6, EIF2B2, XPOT, MAP2K3, C8orf33, H2BC1, TIAL1, SART3, LAMP1, ATP5PO, RO60, HNRNPK, DDX6, SRSF12, IK, COA6, STAT2, PPP6R3, POLR2I, TARS2, RAB33B, PPP2R2B, PDCD11,
TADA2A, SLC1A5, NEK1, MRPS11, PDXK, SNRPD1, ATXN10, HARS2, YTHDC2, HNRNPA2B1, LMAN2, UBE3C, EXOC2, NDUFS1, SRSF6, ERP44, TUBB3, AIP, GALK1, TMC1, FKBP4, ACTA1, ELP1, SERPINB2, DUS3L,
POP1, PAXIP1, PIM1, TRMT112, GTF2I, PNKD, TNPO2, RAN, STAG2, CKAP5, MRPS34, DDX41, PPIA, PLRG1, HYOU1, LARP4B, POLR2H, CAPRIN1, EXOSC6, PDCD6IP, WDFY3, SHROOM3, ADAR, POLD2, ANAPC1,
KLB, NCOR2, RNF17, WDR45B, TSLIG3C, MAP4K4, DHCR24, KCNAB2, NOA1, UPF2, PRKAA1, DGKE, NBN, RAC2, VDAC2, GATAD2B, DNM3, LMAN1, TMED9, PRKN, ABT1, UTP23, SLC25A11, TXN, TAB1,
SF3A1, OSBPL8, CBR3, RCN2, OAT, CNOT7, HERC2, MPHOSPH10, BCKDHA, CDK7, FLCN, RSL1D1, GPN3, ERI1, SYNE2, UBE2C, TFPI, PDE4D, TAF9, HNRNPD, HNRNPF, RFC2, RPL3, DNAJA2, MRPS17,
PPIG, VIM, EPS15L1, BUB1B, CALM1, NUP205, MED1, SLC25A1, DYNC1I2, EIF5B, PUM2, KRT7, DDX3Y, SARS1, M6PR, YLPM1, TTN, AGBL1, ELOC, RRP7A, MAP3K7, PRPF19, KLC1, PPP3CB, ELAVL1,
HSPA4, LAMA5, ATP5PF, SRSF3, SMARCAL1, USO1, SAFB, EEF1A1, ESYT1, GMPS, SRRM1, SDCBP, SLC25A24, PNPLA6, LENG9, LUC7L3, LSM2, CCNC, CLTC, POLG, EXOC7, CPSF1, FAF1, RPL6, EIF2S1,
MYH10, NOP58, TRIM25, YY1, NCAPG, CUL2, CNOT9, DNALI1, ERCC6L, RAP1A, AP2A1, PKP2, SEH1L, RPL26L1, PSMD12, SRSF11, POLR3E, KRT78, TNIK, DHX9, SRSF5, TTC4, POP5, DAP3, PSMA4,
VPS35, SUPT16H, TTC9C, EXOSC4, PLIN3, SCAF4, CPT2, IKBKG, SMARCC2, ETV6, CLPP, MORF4L2, WBP2, MED14, MED11, MED17, CUL4A, CLASP1, HEXIM2, ATP2B1, TOX4, PGRMC2, NCCRP1, UBE2N, SRPX,
NCAPD2, TRA2A, HELLS, P4HA2, RFT1, CARM1, SEC31A, POLR2E, IGHM, GNL3, AFG2B, MRPS28, SPINDOC, SLC25A10, NOP14, MARK1, DIS3L2, HSPA7, DDX1, TRPV4, SEC24B, TRIM56, EPDR1, HADHA, ACTN2,
BID, BRD7, EIF4A2, RPS19, SCFD2, KIF27, DNAJC9, MRPS12, CPSF7, DSC2, YARS2, RBMXL2, CLK2, G3BP2, CSTF1, COPRS, SAP18, RANBP2, CLTCL1, SLK, INPPL1, GTF3C4, LPCAT2, EXOC3, MED16,
HSP90AB2P, POLR3D, DSG4, MED22, EIF3L, H2BC15, PRPF4, COPE, ATP1B3, MDH2, ASCC3, PATZ1, CPSF3, KRT76, RTN4, RBM15B, DDB1, STIP1, NUP214, RPL15, ERH, ATP1A4, DIAPH1, SKIC3, RPL12,
RAB5IF, LRP1B, ALDH3A2, MAP2K7, NSUN5, DYNC1LI2, CAT, TRRAP, RPP30, RACGAP1, SAR1B, DENND3, FAM120A, IPO4, GPATCH4, SACM1L, DDX19B, EIF2B4, RPS3, GARS1, INTS6, SCO2, TCEANC2, GNAT3, POLR1C,
UHRF1, ESYT2, TFB2M, DKC1, DDX5, FXR1, FNIP1, PSMD11, NAP1L1, GEMIN5, SNRPF, TMEM205, AP1G1, SNRPG, H2BC7, MACF1, SIN3A, GNL2, MAT2A, MED7, PGK1, MICOS13, ANXA11, ZC3H14, WDR77,
LIMA1, LSG1, SRRM2, MAPK1, COXFA4, POTEKP, CHCHD3, NOMO3, ITGA5, RPLP2, DIMT1, NUDT21, ANAPC7, CDC27, PABPC3, MED28, VAPA, GAK, CYCS, NF1, ENO1, PPIL4, DNAAF4, HPSE, API5,
ULK3, MDN1, GTPBP4, TPR, SF3B4, PDCD10, DCTN2, LARS1, CRNKL1, LYPLAL1, MRPL41, ATP2B3, KRT35, IMP3, UBA5, GRSF1, GOLGB1, TMED2, DSC1, EIF2S2, FLG, RPS9, ERLIN2, PRDX6, RAB11FIP5,
ANP32B, TNRC6B, PPM1D, PLOD1, SPEN, SMARCB1, IGHG1, RPL27, SSRP1, NEK9, PABPN1, GYG1, CTNND1, RCC1, H2AC7, KIF5C, KRT71, SQSTM1, HARS1, TMEM160, TTK, NONO, SON, CNOT6L, DDRGK1,
RPL13, ACTA2, AGO1, PRP4K, DHRS2, PRPF40A, MED26, CSNK2B, TIMM13, SCYL1, CTSG, CASC3, SUN2, SPTAN1, AQR, MARK4, SMARCA2, GNAI3, HSPE1, EHD1, PTBP1, ALDH18A1, SEC16A, UBN1, YAE1,
SLC1A3, LRWD1, PRDX2, TMPO, ACTR2, CNOT11, TUBB6, BABAM1, KIF11, ATP5MG, FEN1, ANXA1, ITGA4, MRPS18B, MAGOH, RAB31, MAMDC2, SMARCAD1, LUC7L, PTPN11, RAB1B, CDC20, EPS15, CALCOCO2, XPNPEP3,
DOK1, MCM6, POLR2D, RPL24, ACSM3, GLO1, PAICS, TNFAIP2, PFKFB3, NOP9, RPS20, RTRAF, JUN, MED24, POLR2F, TUBA1C, GSK3B, TICAM2, EIF6, DOK7, GNAO1, ATP2B2, CHD9, EXOC1, POGZ,
ZC3HC1, IGF2BP2, HAX1, PRKAG2, RBM15, SCCPDH, PPA1, NDUFA2, S100A7, PUF60, FSCN1, ATP5F1B, CAMK2G, DSP, STAT5B, ATP5F1D, PRKAB2, EIF4H, MTA3, PSMC4, COL17A1, ARHGEF2, TBL1XR1, PTRH2, SREK1,
STK3, THAP1, GART, NSD2, CCT3, PPM1B, ARFIP1, LUZP2, MARK2, PTBP2, COX6C, SRP54, ERCC1, KIDINS220, SNRPD3, TBC1D2B, CCDC47, AGL, MYO15B, IGF2R, HRNR, IPO7, CYRIB, ASCC2, PPP1R10,
SDC3, ZC3H4, HIGD1A, SSUH2, CEACAM5, EIF4E, TIMM50, SRPRA, BUB1, PHF5A, RFX1, RPL13A, ARAP1, HSD17B12, ARL8A, RBM25, CAMKK2, PIP4K2A, RPL31, NSUN4, VARS2, CDC42EP1, VASP, FOXK1, EIF3CL,
MED4, PNKP, GIGYF1, ZNG1F, DAZAP1, GLYR1, CAPN1, SEC13, ARCN1, SART1, NCKAP1L, RPLP0, RPL37, PTCD3, ELF2, ZCCHC8, H1-0, RAB10, ZCCHC3, EIF5A, CAMK2D, OBSL1, XRN2, ACTN4, LRP4,
STAT3, NOP16, TNK1, RPL36AL, RPL32, PIK3R4, NDC80, EHD4, LRRC1, MBD3, UTRN, PMVK, PCBP2, TUBA8, CMAS, COASY, HNRNPLL, RPL26, PRPF31, HP1BP3, EPB41L3, RAB3GAP2, ADK, ADD3, RPAP2,
CLGN, CSTA, IQCB1, ARF5, CTPS2, PCNA, KRT80, SLC25A33, DDX55, EXOSC2, NUCLEOLIN, LETM1, AHSA1, PAIP2, H2BC17, KPNA1, MED13, HDAC6, LMO2, AFG3L2, PRKAB1, RPA3, RNF130, MPP2, SMARCE1,
ANAPC2, THOC2, EML4, ZC3HAV1, HDAC2, MOV10, NKTR, MCM7, FAF2, ZFR, ECT2, SUGT1, SEC63, GSN, MTHFD2, ABCF3, CENPV, TP53BP1, CNN3, MYO1B, AGRN, KRT73, PRKAR2A, PTK2B, ECPAS,
MAPK8, ACAT1, RBM3, APLP1, TRMT61A, CLPB, PTCH2, ACTG2, ARHGAP4, TMEM109, CFL1, MARS1, CYFIP2, MMS19, NCAPH, KHDRBS1, TIMM23, BAG4, NACC1, U2AF1, DIS3, RPL7, C3, NDUFA13, CHCHD6,
H3-4, SF3A2, FLG2, PFN1, PSMC2, RCBTB1, DBR1, SHC1, RRP1B, CAVIN3, RFC5, BZW2, GYS1, EP400, ARL2, HSDL2, FAM91A1, FKBPL, HBG2, DCD, CHUK, H2AZ2, ATP5MF, GTF2E1, POLR2G,
TAF5L, PRKACA, AKAP8, CBL, SAMM50, RPS7, EEF1E1, AFG2A, TAGLN2, HEXIM1, PATL1, TOMM22, IKBKB, XPO6, APOE, KRT6C, TSG101, MAD1L1, GTF2B, CARD9, MYO1E, TRIM45, PSTPIP2, SPATS2L, ATP5ME,
NAA15, RBM8A, SKP1, EIF3E, DGAT2L7P, DARS1, CEP250, FBXO6, RPF2, CAPN2, RUVBL1, LSM1, CIRBP, FLNB, PGAM5, PBRM1, MRPL55, NQO1, IFI16, QPCT, DEK, RAB6A, INTS12, TLN2, SRSF8,
NSRP1, C18orf32, TUBB4B, PCCB, SNRPB, U2AF2, STBD1, RPS17, MPG, TLN1, RNASEH1, PIK3R2, SRP9, ADRM1, PURA, RPS24, PIK3C2A, EPB41, DDX27, SNX3, DNM1L, PHGDH, TRA2B, SFPQ, TUBA1A,
UBR5, CNOT2, DOCK7, TUBGCP2, YWHAQ, TAF15, TARDBP, DNAJC10, POLR2B, ACOX1, ATR, ITGB4, TRIP12, PSMD7, GEMIN6, ILF2, CLASRP, TRMT2A, MRPL9, RPS16, TSLIG2, NFKB1, HSP90AB1, RPL36A, SNRPA,
TAF12, SYNE1, PPP2R1B, FTO, TBKBP1, SDF4, AGPAT5, RNF32-DT, COPS3, NCAPD3, EDC4, YWHAZ, DUT, SLC25A19, GULP1, SF3B5, NAA10, STAG1, EIF2D, BCAP31, TGM1, PPP1CC, HAUS1, PTGES3, FKBP8,
PSMB4, NAT10, MLEC, CDK12, SLC25A6, RPS15, EPB41L5, PUS7, AP2S1, CARD10, KEAP1, EIF4G1, ATG4A, ISG20L2, ZCCHC10, ATM, RPS13, RBM42, MED6, BUD31, EIF3K, TRMT1L, AGO2, RAMAC, ITCH,
BSN, RBBP6, GFPT1, NRF1, TFG, UBC, NDUFAF3, NASP, POLDIP2, NOMO1, FERMT1, MYL12A, GNB1L, RPS26, MATR3, PABPC4, ATP2A2, VHL, MRPS23, TJP2, ADNP, PDCD6, CANX, YBX1, XAB2,
LRPPRC, HNF4A, SAFB2, NME2, COPG2, PUM1, EIF4B, ETF1, RPL34, VPS36, KIF4A, THOC1, DOCK2, TRMT61B, MAP3K14, KRT6B, MMP2, HSPBP1, PSPC1, POLR2C, SHMT2, RPL14, RPL22, RPS28, EIF3D,
NSMAF, NDUFA5, INTS8, ZWILCH, RAD23A, MAP2K4, HNRNPR, SF3B1, KANSL1, JUP, PPA2, APRT, SIK3, CCT8, MAP2K2, DLAT, PSMD14, TRIM11, COX17, PPP2R5C, GTF3C5, CDC73, DCTN1, MRPS15, RBM28,
TUT4, LYAR, AK2, EXOSC5, AAK1, MTDH, SNRPB2, ACTL6A, PARP2, RAB39A, TECR, SEC61A1, MYO1F, PGAM2, RBM12, RAD21, ATP1A3, DDX39A, RBM17, PDIA4, MPRIP, ORC3, MTA1, RANBP1, MTA2,
DDX39B, TRIM21, LPCAT1, ZNF638, VAMP3, AIFM1, ACADM, KLHL12, RPL18A, DDX31, BABAM2, HNRNPL, TIMMDC1, ZMPSTE24, NOP2, PRPF3, MYL6, TCP1, EPHX1, MRPS18C, GTF3C2, SFI1, ATP2A1, LMO3, AGO3,
GABARAPL2, DST, CHLSN, LSM14B, LGALS7B, POP4, ACTN1, CHD8, SHMT1, GMPPA, PICALM, KRT6A, TMEM33, KTI12, PRKCSH, RPS6KA4, PPIL1, RBM10, CD2AP, TNPO1, HSPA12A, AP3B1, BRIX1, AZI2, PRPF38B,
CCNT1, USP7, KRT31, WDR11, HNRNPH1, DDX17, VSIG8, AP2B1, STT3A, VAMP8, POLB, NUP155, DOCK1, KRT14, EBNA1BP2, S100A10, TOP2B, NACA, HLTF, ERGIC3, RDX, HMGB2, BRI3BP, NUDT1, UBE2S,
SF3B3, YWHAH, DHX15, DNAJA4, KRT5, CCT6A, EIF3C, LRP11, CHMP4B, GRPEL1, LAS1L, STRAP, MED31, TRMT6
